Transcription factor: AHRR (aryl hydrocarbon receptor repressor)
Species: Homo sapiens
Database: ChEA3 tissue library, cervix
Content: genes co-expressed with the factor in samples of this tissue

Co-expressed genes (300):
BASP1, AC104534.3, CTD-2054N24.1, GLRXP3, MTCO1P42, SPATA31F1, PHETA2, RP11-372E1.1, RP11-267D19.2, PRG4, ASS1P9, C20orf141, TMED1, RP11-133N21.7, FKBP2, RP5-860F19.8, NDUFS6, ASCC2, ASS1P11, HPDL, GRINA, RBP4, RP11-382M14.1, RP11-393N4.2, BEX3,
IFITM3, MAMLD1, ASS1P6, INHA, MTCO3P22, BORCS6, KNOP1P5, GAPDHP40, CCDC177, RPSAP63, PTDSS2, RPL8, KRT8P45, RP11-42D20.1, CLPTM1, ASS1P7, MAGEA1, ATP5F1AP2, SAC3D1, SDF4, LDHAP7, DACT2, KRT8P36, PTMS, LDHAP3,
SART1, PEBP1, ACP2, RPSAP53, RHBDD2, NOC2LP1, FOXD4L1, GMDS, AKR1B1, BSG, RHOV, NHLH1, RPL7AP8, KRT8P31, CTD-2228K2.1, RPSAP17, ATF4P4, MTND4P24, ITPA, USF2, EXOSC4, EMC7, KRT8P20, LY6E, HEXIM1,
GAPDHP71, RPS16P9, TPM2, GLCCI1, KRI1, MYDGF, PES1, EEF1GP1, RP4-725G10.3, RP11-159J3.1, LSM4, PQBP1, RP11-815J4.7, RP11-244F12.1, ACTA1, BST2, AC009336.19, SIX2, RP11-462L8.2, KRT18P28, FOXD4, RPL4P1, RP1-13D10.2, KRT8P7, PKMP4,
RBM42, ASS1P4, MRPL34, SSNA1, EDF1, MRPL23, RPL23AP57, DYNC2I2, CXXC1, MAOB, CLASRP, CCNO, RP1-13D10.3, HSPB8, SOX12, DDT, HSD17B10, CCT5P2, CCDC107, RP11-183G22.1, SIGMAR1, G6PD, HIRA, RPSAP47, KRT18P45,
BIN1, ACTBP8, KRT18P10, CUTA, AP000350.10, SCCPDH, PNKD, SDF2L1, RP11-317N8.4, KRT18P65, ZNF428, RP11-173A6.2, MZT2B, CMBL, OAZ1, FZD2, RP11-336N8.2, PA2G4P2, ENDOG, TOB1, LYG1, PUF60, MRPS26, RP11-350O14.18, TKT,
G6PC3, CDC25B, CITED4, SLC25A1, KRT18P23, MT-CO1, CXXC5, MTCO2P22, PRMT7, CATSPER3, CETP, LAGE3, NSDHL, PDXP, MAP2K6, SP8, C19orf53, FGG, MTND6P22, SSBP3, PPIAP33, KRT8P48, TAB1, POR, PRDX6,
GPS2P1, PPIAP31, ATP5IF1, MRPL43, GRAMD4, GOLGA8UP, XXYLT1, HNRNPF, GAPDHP58, YBX1P2, AC007325.4, GAMT, KCNE5, AIFM2, SCAND1, RPSAP49, RP11-174O3.1, MTND4P13, NPFF, PTGES2, CNPY2, PALM, GLULP4, DDX49, ALPP,
YBX1P6, MIF, P2RY6, KRT8P8, ECHS1, EEF1A1P32, HHIPL2, TUFM, GET3, AURKAIP1, CTC-457E21.5, HOXC12, HSPD1P10, SLC35C1, GAPDHP73, SMARCB1, HNRNPA1P69, GAPDHP74, MCAT, CTD-2021A8.2, GPER1, GADD45GIP1, RPS10-NUDT3, PFDN6, CRYBB2,
CCDC34, RPS2P35, SRRT, KRT8P13, GAPDHP64, AC021016.7, RP11-632C17__A.1, KRT18P11, LMAN2, KRT18P38, LDLRAD2, FOXO6, PHYHIP, FLOT1, RRS1, ACTBP11, KRT18P40, GLMP, CYB5R3, SCYL1, TMEM9, CCT5P1, KRT8P14, EEF1A1P34, LDOC1,
LBP, RHOG, RPL7AP14, SLC25A6, CYC1, NADK, CTD-2545G14.7, ACOT2, FGL1, PELP1, RANBP3, STEAP4, SMIM10, TLE5, UCN, CH507-9B2.4, HNRNPUL2-BSCL2, UCP3, KRT18P25, TMEM109, RP11-12M9.3, DDX23, HERC2P10, MPV17L2, ALDOAP2,
HOXC13, KRT18P20, MT-CO2, ANKH, NDUFS3, CCNP, MLF2, GBA1, HNRNPA1P20, SLC7A5, HCN2, CCER2, GPR37, GAPDHP66, MRPL12, RPL19, LRFN1, IDH3G, FOXD4L3, EEF1A1P14, CT45A1, SLC25A6P2, ATP6AP1, UBTF, RP11-352E6.2
